# MP:0003662 abnormal long bone epiphyseal plate proliferative zone

Organism: Mus musculus
Source: Enrichr library MGI Mammalian Phenotype 2017
Set type: genes associated with a phenotype

Genes (50):
Acp5, Cav1, Chad, Col10a1, Col27a1, Col2a1, Comp, Creb3l2, Csf1r, Csgalnact1, Evc, Evc2, Ext1, Fgf18, Fgfr3, Flnb, Fos, Galns, Ghr, Hspg2, Igf1, Ihh, Irs1, Lep, Ltbp3,
Matn3, Mgp, Mmp14, Nfix, Nppc, Npr2, Npr3, Opa3, Papss2, Ggt1, Phex, Pth1r, Pthlh, Ror2, Runx2, Scube2, Slc35d1, Smarcal1, Socs2, Thra, Thrb, Tle4, Tnfsf11, Tshr, Twsg1
